Organism: Homo sapiens
Source: Enrichr library DGIdb Drug Targets 2024
Set type: protein targets of a drug or compound
Resource: https://dgidb.org/

Genes (11):
- BRAF (B-Raf proto-oncogene, serine/threonine kinase)
- CBL (Cbl proto-oncogene)
- EGFR (epidermal growth factor receptor)
- ERBB2 (erb-b2 receptor tyrosine kinase 2)
- ERBB4 (erb-b2 receptor tyrosine kinase 4)
- ESR1 (estrogen receptor 1)
- ESR2 (estrogen receptor 2)
- HERC2 (HECT and RLD domain containing E3 ubiquitin protein ligase 2)
- PGR (progesterone receptor)
- PIK3CA (phosphatidylinositol-4,5-bisphosphate 3-kinase catalytic subunit alpha)
- YES1 (YES proto-oncogene 1, Src family tyrosine kinase)

Gene list: NERATINIB
